# axon development (GO:0061564)

Organism: Drosophila melanogaster
Source: FlyEnrichr library GO Biological Process 2018
Set type: genes annotated to a Gene Ontology biological process

Genes (65):
- Abl (Abl tyrosine kinase)
- Arp3 (Actin-related protein 3)
- Arpc1 (Actin-related protein 2/3 complex, subunit 1)
- ben (bendless)
- beta-Spec (beta Spectrin)
- betaTub60D (beta-Tubulin at 60D)
- brm (brahma)
- CadN (Cadherin-N)
- Cdc42 (Cell division cycle 42)
- Cdk5 (Cyclin-dependent kinase 5)
- Cdk5alpha (Cdk5 activator-like protein)
- ckn (caskin)
- Con (Connectin)
- CSN5 (COP9 signalosome subunit 5)
- Cul3 (Cullin 3)
- dally (division abnormally delayed)
- Dlic (Dynein light intermediate chain)
- Dscam1 (Down syndrome cell adhesion molecule 1)
- ems (empty spiracles)
- ena (enabled)
- Fas2 (Fasciclin 2)
- Fas3 (Fasciclin 3)
- fax (failed axon connections)
- Fmr1 (Fragile X messenger ribonucleoprotein 1)
- futsch (futsch)
- Gclc (Glutamate-cysteine ligase catalytic subunit)
- Gtp-bp
- Hem (HEM-protein)
- Hr51 (Hormone receptor 51)
- Hsc70-4 (Heat shock protein 70 cognate 4)
- if (inflated)
- Khc (Kinesin heavy chain)
- lola (longitudinals lacking)
- mas (masquerade)
- mew (multiple edematous wings)
- mfas (midline fasciclin)
- mid (midline)
- mmy (mummy)
- Nrg (Neuroglian)
- Nrt (Neurotactin)
- nudE (nudE)
- p130CAS (p130CAS)
- pdm3 (pou domain motif 3)
- pros (prospero)
- Ptp99A (Protein tyrosine phosphatase 99A)
- Rab5 (Rab5)
- Rac1 (Rac1)
- rho (rhomboid)
- SCAR (SCAR)
- Scm (Sex comb on midleg)
- sff (sugar-free frosting)
- shg (shotgun)
- shot (short stop)
- sick (sickie)
- sim (single-minded)
- ssh (slingshot)
- stan (starry night)
- Tbcd (Tubulin-binding cofactor D)
- Trim9 (Tripartite motif containing 9)
- tsr (twinstar)
- tutl (turtle)
- uzip (unzipped)
- Vav (Vav guanine nucleotide exchange factor)
- WASp (WASp)
- wrapper (wrapper)
